Compound: LACOSAMIDE
Species: Homo sapiens
Database: DGIdb

Targets (13):
- SCN11A (sodium voltage-gated channel alpha subunit 11): blocker; ChEMBL, TTD
- SCN8A (sodium voltage-gated channel alpha subunit 8): blocker; ChEMBL
- SCN10A (sodium voltage-gated channel alpha subunit 10): blocker; ChEMBL
- SCN2A (sodium voltage-gated channel alpha subunit 2): blocker; ChEMBL
- SCN3A (sodium voltage-gated channel alpha subunit 3): blocker; ChEMBL
- DPYSL2 (dihydropyrimidinase like 2): TTD, TdgClinicalTrial
- SCN1A (sodium voltage-gated channel alpha subunit 1): blocker; ChEMBL
- SCN4A (sodium voltage-gated channel alpha subunit 4): blocker; ChEMBL
- ABCC2 (ATP binding cassette subfamily C member 2): PharmGKB
- SCN7A (sodium voltage-gated channel alpha subunit 7): blocker; ChEMBL
- SCN9A (sodium voltage-gated channel alpha subunit 9): blocker; ChEMBL, GuideToPharmacology
- SCN5A (sodium voltage-gated channel alpha subunit 5): blocker; ChEMBL
- CYP2C19 (cytochrome P450 family 2 subfamily C member 19): FDA, PharmGKB
